# TG(24:0/20:2n6/20:4(5Z,8Z,11Z,14Z))

Organism: Homo sapiens
Source: Harmonizome dataset HMDB Metabolites of Enzymes
Set type: metabolite
Association: protein-metabolite associations by manual literature curation
Measurement: association by literature curation

Genes (34):
- APOA1 (apolipoprotein A1)
- APOA4 (apolipoprotein A4)
- APOA5 (apolipoprotein A5)
- APOB (apolipoprotein B)
- APOC3 (apolipoprotein C3)
- APOE (apolipoprotein E)
- CD36 (CD36 molecule (CD36 blood group))
- CEL (carboxyl ester lipase)
- CES1 (carboxylesterase 1)
- CETP (cholesteryl ester transfer protein)
- CPT1A (carnitine palmitoyltransferase 1A)
- CPT1B (carnitine palmitoyltransferase 1B)
- CPT2 (carnitine palmitoyltransferase 2)
- DGAT1 (diacylglycerol O-acyltransferase 1)
- DGAT2 (diacylglycerol O-acyltransferase 2)
- LIPA (lipase A, lysosomal acid type)
- LIPC (lipase C, hepatic type)
- LIPE (lipase E, hormone sensitive type)
- LIPF (lipase F, gastric type)
- LIPG (lipase G, endothelial type)
- LPL (lipoprotein lipase)
- MGLL (monoglyceride lipase)
- MOGAT1 (monoacylglycerol O-acyltransferase 1)
- MOGAT2 (monoacylglycerol O-acyltransferase 2)
- MOGAT3 (monoacylglycerol O-acyltransferase 3)
- MTTP (microsomal triglyceride transfer protein)
- P4HB (prolyl 4-hydroxylase subunit beta)
- PLB1 (phospholipase B1)
- PNLIP (pancreatic lipase)
- PNLIPRP1 (pancreatic lipase related protein 1)
- PNLIPRP2 (pancreatic lipase related protein 2 (gene/pseudogene))
- PNPLA3 (patatin like domain 3, 1-acylglycerol-3-phosphate O-acyltransferase)
- PNPLA4 (patatin like domain 4, phospholipase and triacylglycerol lipase)
- SLC27A1 (solute carrier family 27 member 1)

Link: http://www.hmdb.ca/metabolites/HMDB47426
